# nuclear inclusion body

Organism: Canis lupus familiaris
Source: Gene Ontology annotations
Aspect: cellular component
Evidence codes: IEA electronic annotation

An intranuclear focus at which aggregated proteins have been sequestered.

Genes annotated directly: located in, IEA (7):
STUB1, NUP98, ATXN1, SLF1, RAD18, TPR, NUP153

Identifier: GO:0042405
Parent terms: is a inclusion body; part of nucleus
